Organism: Homo sapiens
Source: Human Phenotype Ontology gene annotations

Genes with this phenotype in their diseases (1):
- AR (androgen receptor): Partial androgen insensitivity syndrome (ORPHA:90797, very frequent); Complete androgen insensitivity syndrome (ORPHA:99429, frequent)

Phenotype: Increased circulating antimullerian hormone concentration
An elevation above the normal range of the antimullerian hormone in the circulation.
Identifier: HP:0031102
Synonyms: Increased antimullerian hormone level; Increased plasma AMH
Parent terms: is a Abnormal circulating antimullerian hormone concentration
